KIAA1033
Homo sapiens, Harmonizome dataset Pathway Commons Protein-Protein Interactions

KIAA1033. This gene encodes a component of the WASH complex, which functions in the intracellular transport of endosomes. Mutations in this gene have been detected in individuals with autosomal recessive mental retardation. Alternative splicing results in multiple transcript variants. [provided by RefSeq, Jun 2014] (NCBI Entrez Gene Database, 23325)

Link: http://www.ncbi.nlm.nih.gov/gene/23325
Set type: interacting protein
Association: protein-protein associations from low-throughput or high-throughput protein-protein interaction data
Measurement: association by data aggregation

Genes (640):
ACTR1A, IRF9, KLC4, SMC3, ITGA3, PHACTR4, IWS1, GPA33, APPL2, RAB25, SPTAN1, ARHGAP18, MOGS, CD46, SNX17, HAUS3, SMAD4, DOCK1, KLC1, GRTP1, DCTN3, KNTC1, ELP2, ATG3, EPB41L5,
HOOK1, GNAQ, GOLT1B, CD63, ATP1A1, ARF6, ACTR1B, SFT2D2, FEN1, EXOC8, COPB2, CNOT12, PTPN1, TAOK1, SEPTIN7, SDCBP, ARL2, EIF3M, HTT, GTPBP1, OSBPL8, PTP4A1, SH2D3A, BPNT1, MAP4,
RPA3, ARL6IP1, MIF, STX4, ERGIC2, BLOC1S1, ARL8B, MYL12A, MARCKSL1, ACAP2, PCTP, MAPK3, SYK, LAMTOR3, DCTN2, STEAP3, DUSP3, BCAP31, RAB1B, ROCK1, SCAMP2, ANXA9, RINT1, COPB1, SNAP29,
SEPTIN8, MX1, RAB2A, UBQLN2, PIP, STARD7, SLC7A1, PDS5A, EXOC5, PIK3R1, SPC25, ARF5, TXLNA, GOLIM4, ZW10, WASHC5, RMND1, RANBP1, MAP2K4, RAB5B, TSC1, LEMD3, TELO2, NRAS, ARHGEF26,
RPA2, MAPK13, TOMM34, PTK2, CTSA, PSAP, ARHGEF2, SACM1L, XPO4, PPM1B, SRP54, CLN5, CDK11A, NEK6, SLC2A14, RAB43, SNTB2, CLTA, WDFY3, SYNGR2, VTA1, SCAMP4, RHOC, ADD1, TBC1D9B,
PRKAG1, EZR, PLCB3, MYL6B, FERMT1, RUFY1, LANCL1, STAT5A, CDIPT, CSNK2A2, TNFAIP8, PITPNA, SRP68, VPS36, HLA-A, CHMP4B, RAB18, ERBIN, SNX13, FLII, ARFGEF2, STX17, STAT6, KIF11, TAOK3,
PHLDA3, RRAS, EHD4, RB1, SRP14, ARHGEF1, NUP50, CNN2, ARHGAP17, MYOF, SLC30A9, ATP6V1E1, CLDN3, ABI1, VPS35, RDX, TBC1D17, VPS28, MYL6, WDHD1, LRBA, LSG1, SNAP23, DIAPH1, SEC61A1,
SEPTIN9, HGS, CSTA, PTPN6, AP2A2, CAB39, SEPTIN11, AGK, SEPTIN10, COG4, ACTN4, SNX9, NAGLU, CTNNA1, MAP1S, FGD4, EGFR, CDC42, COG3, KIF5B, ANXA11, AP3D1, ITGB5, PLEC, RAB20,
USP9X, SNX6, SELENBP1, KHDRBS1, ACTB, NAPA, STX3, SYNJ2BP, AP3B1, MON2, DCTN6, VSNL1, VAPA, PSEN1, CD81, TTC19, RAB12, PRRC1, SMC4, SCARB2, GOLGA7, CUX1, TBC1D10B, SPTBN1, RAC1,
EPHB2, RAC2, LPCAT2, NUDC, ATP1B3, RALB, MAPK14, SNX3, RHOT1, NCAPG, IGF2BP2, PITPNB, DTYMK, GOLPH3L, TAGLN2, RAP1GDS1, NSF, PTGES2, USE1, RHOB, MYO1D, ARFGEF1, RAB9A, RAB6A, RAB11A,
SAMHD1, ABR, VPS25, GALC, DYNLRB1, TBC1D15, CDC42BPB, TGFBRAP1, AP1S1, PDCD10, EXOC3, CASK, MAPKAPK2, RIC8A, SIGMAR1, ACSF2, VPS33A, DCTN4, SNX7, RPS6KA5, XPOT, MAGED2, CDC23, WASHC1, COBLL1,
DOCK5, CDCP1, TOMM70, RAP1A, VPS39, RABL2A, RAB5A, PLXNB2, SNAPIN, TFRC, SMC1A, MAPK8, TRAPPC3, ZWILCH, EPCAM, IST1, STX12, PPP1CA, CSE1L, PRKDC, ANAPC7, RIN1, LAMP1, VRK1, STX18,
ITGB1, DYNC1LI1, ANXA6, LRRFIP1, GOPC, SMAD2, CDC42BPG, CLPB, TMED1, UNC93B1, YKT6, DNM1L, ENO1, PTGFRN, HAX1, MYH9, USO1, ATP6V1C2, COPE, RHOA, SNRNP200, STK39, MAP2K3, ABO, FLNC,
LIN7C, CD9, NAA15, NIBAN2, VPS4B, CARMIL1, PITPNM1, PLIN3, RAB14, CHEK1, EPB41L2, PLEK2, SRP72, JAK1, EXOC1, MOB1B, EPB41L1, VPS29, VPS11, SGK3, GOSR2, STAT5B, PLEKHA1, RHOF, DSTN,
WASHC2A, NEU1, ARHGEF7, RACK1, TTI1, ERLIN2, CAMK2G, SHD, ARCN1, BIN1, TSG101, ZFPL1, HIP1R, OSBPL11, VPS26A, SCAMP1, WASHC2C, MYO6, SH3GLB1, SLC2A1, SCYL1, GBF1, HIP1, RALA, ATP6V1A,
TM9SF1, IPO7, ADRM1, AP1B1, UBC, FCHO2, SNX4, NEK9, ARAF, ATP6V1D, FLNB, ERGIC1, TBC1D4, ACTN1, DCTN1, BLOC1S2, VAMP3, ITGAV, PTTG1IP, BAIAP2, OSBPL3, SNX15, MCM2, CSNK1D, NF1,
SKP1, ATP6V1B2, RPS6KA1, REPS1, ACTR10, PIK3R4, SNX2, NAPG, CHMP6, RBX1, ANXA2, LYN, STX7, AP3M1, RHOG, PMF1, SEPTIN2, CPLX1, STK38, EXOC7, MAP2K2, ITPK1, SSRP1, ERBB3, EXOC2,
STAM, DGKQ, AP3S1, GAPVD1, MAD2L1, RAB1A, EML4, HAUS1, SEC61G, RAB8A, VPS18, TLN1, SNX8, FNBP1L, RPA1, PDZD8, CLASP2, DYNC1I2, LAMP2, AKT1, ACTG1, ANXA1, ARL5A, VPS51, GM2A,
RAP2B, KLC2, GOSR1, VPS37B, SH3GLB2, TNK1, SLC1A5, MCAM, TAP2, KPNB1, STAT3, OSBP, ITGA6, VPS16, VPS33B, CISD2, CPNE1, HLA-B, CST4, NKIRAS2, IFIT5, VAC14, SEC31A, WLS, TRIM28,
NAAA, COPZ1, ECSIT, USP34, ARL15, NPM1, FGD3, CAPZB, PRKAA1, ILK, ITGB4, YIF1A, G3BP1, TBC1D1, TPD52, CLCN7, STOML2, PPP2R1B, EHD1, STAT1, PTK2B, SEL1L, RPRD1B, PLA2G4A, STX5,
RHOT2, NF2, XPO7, CDC42SE2, MOSPD2, MAPRE1, SEC61B, RAB3GAP2, GADD45GIP1, WDFY1, AP2B1, EXOC6, SCAMP3, FIG4, SARNP, SH3GL2, SNX14, ARAP3, DYNC1LI2, CSK, NCSTN, ILF3, MVP, SLC25A11, PGAM5,
CHP1, CFL1, NEDD1, DNM2, PACSIN2, PCYOX1, MUC13, GNA11, VPS45, RAB7A, RAB21, SNF8, RAB5C, CD2AP, BLOC1S4, VAPB, MSN, PPP2R2A, TRAPPC5, EXPH5, ARF1, MYH14, MAPK1, IQGAP2, RRAS2,
DYNLL1, CD44, TRAPPC4, SNX12, OXSR1, URGCP, PDCD4, CAPZA1, LDHA, AGR2, PLEKHO2, EXOC4, CALR, SNX27, ARFRP1, GET4, AP2A1, KRAS, TAP1, SLK, FLNA, PRKAR2A, MTOR, CALM1, COG5,
NACA, RAB13, HOOK2, PICK1, RSU1, CDK1, MYO1A, CKAP5, RABL6, ATP6V1H, GOLPH3, SDF4, ARHGEF10L, ARHGAP8, TUBGCP2, SEC22B, RPS6KA4, LAMB1, GDI2, STXBP2, PDS5B, STXBP3, WASHC3, ARHGAP1, GSK3B,
WASH2P, LRRC57, VASP, DTNBP1, CIB1, ATP6V0C, RANGAP1, SH3BP1, ATR, ANKFY1, PLEKHF2, PRKAB1, SLC2A3, SNX1, CAND1, VPS52, RPS6KA3, MVB12A, TJP2, CLTC, PTPN9, GPRC5A, SNX5, CNOT1, GBA1,
ELMO3, SH3KBP1, PHLDA2, SCFD2, DOP1B, PPT1, AP2M1, IQGAP1, ITGA2, GET3, RAB35, RAB15, CDK5, BNIP1, RHEB
